regulation of actin filament-based process (GO:0032970)
Caenorhabditis elegans, WormEnrichr library Coexpression Predicted GO Biological Process 2018

Set type: genes predicted for the term from their co-expression with genes already linked to it

Genes (200):
unc-51, syd-2, sax-3, sor-1, hlb-1, egl-30, ten-1, mbk-2, crb-1, dpy-27, set-16, unc-44, lin-36, ebax-1, gpb-1, let-418, hst-3.2, unc-40, col-121, lin-17, gck-4, twk-11, nurf-1, myrf-2, lat-1,
nhl-2, csk-1, src-1, elks-1, eya-1, sma-1, ptp-3, R09E10.5, trr-1, aqp-2, plx-2, shn-1, pop-1, dlg-1, scc-3, ttx-1, unc-34, mrck-1, lin-59, apl-1, let-526, arid-1, daf-1, dys-1, dpy-14,
sdn-1, max-2, afd-1, toca-1, tub-2, top-2, ama-1, phkb-1, zoo-1, kpc-1, klc-2, jmjd-3.1, fzr-1, atf-2, ark-1, zfh-2, sam-10, par-1, vps-50, sax-7, tsg-101, ebp-1, sfa-1, hmp-2, unc-70,
wnk-1, mtm-3, smp-1, hbl-1, cbp-1, rgl-1, B0198.3, cam-1, gex-2, unc-84, spc-1, zfp-1, ccep-290, cmtr-1, col-99, atg-9, lrp-2, dgn-1, ceh-20, vab-1, rhgf-2, egl-46, dpy-22, mig-15, ced-11,
lam-1, hpo-11, unc-73, rab-11.1, ceh-44, let-765, wve-1, let-711, mep-1, mcd-1, sup-37, dot-1.1, tln-1, pros-1, apa-2, hmr-1, unc-5, rho-1, ssl-1, mab-20, cdc-25.2, hmp-1, let-502, pqn-80, rpm-1,
cnt-2, unc-71, col-76, sma-9, sup-26, epi-1, spat-3, aat-3, ain-2, unc-6, clec-78, coh-1, rin-1, sqt-3, set-26, mig-10, sur-2, nab-1, ptrn-1, vav-1, grdn-1, cpt-1, mig-6, lgl-1, chd-3,
cdh-3, bet-1, egl-27, pha-4, pkn-1, lin-13, efn-4, apb-1, F14B4.1, ftt-2, kal-1, unc-33, hsp-3, dpy-17, lam-2, sec-16A.2, tam-1, snf-1, klp-20, mel-11, dhhc-8, madd-2, vab-3, frm-2, etr-1,
unc-53, snf-6, ldb-1, hecd-1, ajm-1, magi-1, jac-1, gei-4, syg-2, nsy-4, spk-1, tol-1, nsy-1, syg-1, dep-1, cdh-4, snrp-200, fmi-1, alg-1, daf-19, ddr-1, lrch-1, plx-1, zag-1, F47G4.4
